# N-terminal protein myristoylation

Organism: Bos taurus
Source: Gene Ontology annotations
Aspect: biological process
Evidence codes: ISS sequence or structural similarity

The covalent attachment of a myristoyl group to the N-terminal amino acid residue of a protein.

Genes annotated directly (2):
- PPM1A (protein phosphatase, Mg2+/Mn2+ dependent 1A): involved in, ISS
- PPM1B (protein phosphatase, Mg2+/Mn2+ dependent 1B): involved in, ISS

Further genes annotated to more specific terms (2):
NMT1, NMT2

Identifier: GO:0006499
Parent terms: is a N-terminal protein lipidation; is a protein myristoylation
Child terms with annotated genes: N-terminal peptidyl-glycine N-myristoylation (2)
